Gene list: Cardiac Cell Development (GO:0055006)
Species: Homo sapiens
Database: Enrichr library GO Biological Process 2026
Set type: genes annotated to a Gene Ontology biological process
Resource: http://www.geneontology.org/

Genes (14):
- VEGFA (vascular endothelial growth factor A)
- TCAP (titin-cap)
- SLC8A1 (solute carrier family 8 member A1)
- CXADR (CXADR cell adhesion molecule)
- LRRC10 (leucine rich repeat containing 10)
- NOTCH1 (notch receptor 1)
- ALPK2 (alpha kinase 2)
- ASB2 (ankyrin repeat and SOCS box containing 2)
- JAG1 (jagged canonical Notch ligand 1)
- MYH6 (myosin heavy chain 6)
- ALPK3 (alpha kinase 3)
- NKX2-5 (NK2 homeobox 5)
- TTN (titin)
- MYH11 (myosin heavy chain 11)
